nuclear mRNA surveillance of mRNA 3'-end processing
Xenopus tropicalis, Gene Ontology annotations

The set of processes involved in identifying and degrading mRNAs with incorrectly formed 3'-ends within the nucleus.

Identifier: GO:0071031
Synonyms: nuclear mRNA catabolic process of mRNA with aberrant 3'-ends; nuclear mRNA quality control of mRNAs with aberrant 3'-ends
Parent terms: is a nuclear mRNA surveillance
Aspect: biological process
Evidence codes: IBA biological aspect of ancestor

Genes annotated directly (2):
- dis3 (DIS3 homolog, exosome endoribonuclease and 3'-5' exoribonuclease): involved in, IBA
- zcchc7 (zinc finger, CCHC domain containing 7): involved in, IBA
